# leukocyte activation (GO:0045321)

Organism: Danio rerio
Source: FishEnrichr library GO Biological Process GeneRIF Predicted zscore
Set type: genes predicted for the term from their co-expression with genes already linked to it

Genes (62):
acvrl1, aicda, anxa3a, aqp3a, asic1a, avpr1ab, cfl1l, cldnb, cxcl11.1, cxcl11.8, cxcr2, cxcr4b, cybb, dntt, egfra, elovl5, fgf1a, fgf23, foxq1a, foxq1b, gadd45aa, gcgrb, gcm2, grhl1, hdac9b,
ifi30a, ifng1r, irf8, klf2b, lmo2, LOC100149700, ly86, mboat4, mmp25b, mpeg1.1, myd88, pax1b, pmaip1, ptgdsb.1, ptgs2a, pth4, ptmaa, ptpn6, rbp7a, reep6, runx3, scinla, scinlb, slc12a10.2, slc4a1b,
spi1b, stat5a, tbk1, tfpi2, tgfb1a, tgfb1b, tnfrsf1a, tp63, twsg1a, upk3b, wasb, zap70
